microRNA: gga-miR-1757
Species: Gallus gallus
Database: miRDB v6.0
Method: targets predicted by MirTarget, scored from 50 to 100; a score above 80 is most likely real

Predicted targets, score 80 to 90 (80):
- ACOD1 (aconitate decarboxylase 1)
- ADCY7 (adenylate cyclase 7)
- AFF4 (AF4/FMR2 family member 4)
- AKAP7 (A-kinase anchoring protein 7)
- ALG8 (ALG8, alpha-1,3-glucosyltransferase)
- AMOTL1 (angiomotin like 1)
- AP3D1 (adaptor related protein complex 3 delta 1 subunit)
- ASB10 (ankyrin repeat and SOCS box containing 10)
- ATG101 (autophagy related 101)
- CACUL1 (CDK2 associated cullin domain 1)
- CBX7 (chromobox homolog 7)
- CHIC1 (cysteine rich hydrophobic domain 1)
- CLBA1 (clathrin binding box of aftiphilin containing 1)
- COBL (cordon-bleu WH2 repeat protein)
- COL6A3 (collagen type VI alpha 3 chain)
- COPA (coatomer protein complex subunit alpha)
- CYSLTR2 (cysteinyl leukotriene receptor 2)
- DAAM2 (dishevelled associated activator of morphogenesis 2)
- DCLRE1C (DNA cross-link repair 1C)
- DCUN1D4 (defective in cullin neddylation 1 domain containing 4)
- DDX49 (DEAD-box helicase 49)
- DDX51 (DEAD-box helicase 51)
- EGLN1 (egl-9 family hypoxia inducible factor 1)
- EYA4 (EYA transcriptional coactivator and phosphatase 4)
- FAM173A (family with sequence similarity 173 member A)
- FAM210A (family with sequence similarity 210 member A)
- FOXI2 (forkhead box I2)
- FOXK1 (forkhead box K1)
- GPR107 (G protein-coupled receptor 107)
- GPR12 (G protein-coupled receptor 12)
- HEXB (hexosaminidase subunit beta)
- HOMER2 (homer scaffolding protein 2)
- HPS5 (HPS5 biogenesis of lysosomal organelles complex 2 subunit 2)
- IGF2BP3 (insulin like growth factor 2 mRNA binding protein 3)
- KDM4B (lysine demethylase 4B)
- KIF21B (kinesin family member 21B)
- KPNA3 (karyopherin subunit alpha 3)
- KTN1 (kinectin 1)
- LACTBL1 (lactamase beta like 1)
- LLGL2 (LLGL2, scribble cell polarity complex component)
- LOC428144 (thyrotropin-releasing hormone receptor-like)
- MAP2K2 (mitogen-activated protein kinase kinase 2)
- MAP3K9 (mitogen-activated protein kinase kinase kinase 9)
- MCUR1 (mitochondrial calcium uniporter regulator 1)
- MSANTD1 (Myb/SANT DNA binding domain containing 1)
- NADK2 (NAD kinase 2, mitochondrial)
- NRG2 (neuregulin 2)
- NTSR1 (neurotensin receptor 1)
- PAPSS2 (3'-phosphoadenosine 5'-phosphosulfate synthase 2)
- PAX5 (paired box 5)
- PHACTR3 (phosphatase and actin regulator 3)
- PHF6 (PHD finger protein 6)
- PLCXD2 (phosphatidylinositol specific phospholipase C X domain containing 2)
- PPP4R2 (protein phosphatase 4 regulatory subunit 2)
- PTPN1 (protein tyrosine phosphatase non-receptor type 1)
- PURG (purine rich element binding protein G)
- RAP1GAP2 (RAP1 GTPase activating protein 2)
- RBM18 (RNA binding motif protein 18)
- SEPTIN8 (septin 8)
- SH2D4A (SH2 domain containing 4A)
- SHISA1 (shisa like 1)
- SLC17A9 (solute carrier family 17 member 9)
- SLC5A12 (solute carrier family 5 member 12)
- SLC9A6 (solute carrier family 9 member A6)
- SRGAP1 (SLIT-ROBO Rho GTPase activating protein 1)
- TAGAP (T-cell activation RhoGTPase activating protein)
- TFCP2L1 (transcription factor CP2 like 1)
- TMEM47 (transmembrane protein 47)
- TRAF6 (TNF receptor associated factor 6)
- TSHZ1 (teashirt zinc finger homeobox 1)
- TSHZ3 (teashirt zinc finger homeobox 3)
- TTLL5 (tubulin tyrosine ligase like 5)
- UBASH3A (ubiquitin associated and SH3 domain containing A)
- UNC79 (unc-79 homolog (C. elegans))
- VAMP1 (vesicle-associated membrane protein 1 (synaptobrevin 1))
- VEGFD (vascular endothelial growth factor D)
- VGLL2 (vestigial like family member 2)
- WDR60 (WD repeat domain 60)
- XKR6 (XK related 6)
- ZRANB2 (zinc finger RANBP2-type containing 2)

Predicted targets, score 90 to 100 (27):
PEX11G, QTRT2, FOXJ2, ZNF185, JAZF1, ZDHHC3, LOC121106448, CREB3L2, DIRC2, RAB31, TSPAN7, TBC1D13, PAK1IP1, MTRF1, TM9SF2, POU2F1, ARHGAP33, SYNE3, GOSR2, CYP2AC2, TNPO1, SSBP2, BRICD5, PKIG, ZFHX4,
ILDR2, RASGEF1C

Transcript models since retired from RefSeq, score 80 or more (46):
- XM_004938663
- XM_015281663
- XM_015274291
- XM_015287872
- XM_015273516
- XM_015295818
- XM_417347
- XM_015295820
- XM_015282319
- XM_015294063
- XM_003641125
- XM_422773
- XM_015300051
- XM_015295438
- XM_015289144
- XM_015276791
- XM_015289151
- XM_015294467
- XM_004940221
- XM_015295817
- XM_004938664
- XM_015295435
- XM_015282317
- XM_424597
- XM_001234280
- XM_004946168
- XM_015295436
- XM_004945799
- XM_015281664
- XM_015294799
- XM_015295821
- XM_015282315
- XM_004946858
- XM_015281662
- XM_015295542
- XM_015295816
- XM_015282318
- XM_015295439
- XM_015292876
- XM_004947076
- XM_015296332
- XM_015295819
- XM_015281661
- XM_015300130
- XM_015298162
- XM_015295815
